Organism: Homo sapiens
Source: Harmonizome dataset HMDB Metabolites of Enzymes
Set type: metabolite
Association: protein-metabolite associations by manual literature curation
Measurement: association by literature curation

Genes (34):
CES1, DGAT2, MOGAT1, CD36, CEL, APOA4, PNLIP, LIPC, P4HB, MGLL, PNPLA3, CPT2, LIPF, DGAT1, MOGAT3, CETP, CPT1B, LIPE, APOC3, APOA1, PNLIPRP1, LIPG, APOA5, APOB, MTTP,
PLB1, CPT1A, LPL, SLC27A1, LIPA, PNPLA4, MOGAT2, APOE, PNLIPRP2

Gene set: TG(18:3(9Z,12Z,15Z)/14:1(9Z)/18:4(6Z,9Z,12Z,15Z))
Link: http://www.hmdb.ca/metabolites/HMDB55198
